Organism: Homo sapiens
Source: Harmonizome dataset HuGE Navigator Gene-Phenotype Associations
Set type: phenotype
Association: gene-phenotype associations by automated GWAS curation
Measurement: genetic association by text-mining

Genes (673):
IGHV4-28, PITPNC1, TNFRSF10C, SLC40A1, PTPRM, ARHGAP45, B4GALT1, ALK, F2, C6, TYR, RAD51B, MT-ATP6, GNB3, LEPR, GABBR1, MYT1L, PRKCA, CDK4, CEP112, BTNL2, ZNF224, MT-ATP8, UBD, IL17D,
RAD52, RGS2, ASAP2, KIF1B, APEX2, HLA-DRA, NOD2, TNFRSF6B, GSTP1, MAVS, FCGR2A, DHCR7, MMP12, CD274, PLD5, PHACTR2, BTBD9, HCG4, IL32, SOX8, CD4, TAGAP, APOE, PTGS2, SETX,
AKT3, IFNAR1, IL22RA1, PTPRC, PIAS1, TREM2, BRCA2, GRIA1, TNFRSF1B, ZNF45, CHEK2, TRIM26, RPA3, ATXN2, JAK2, ZNF433, GRIN2A, MRE11, STMN1, IFNAR2, GHRL, MMP1, IL12B, CD58, NEIL1,
TLR9, SLC44A4, ST8SIA1, KIR2DS4, CX3CR1, VEGFA, PSMB8, GRIA4, HLA-DPB1, CASP2, RFC5, CR1, CXCR2, ERCC8, MST1, LMNB1, PLP1, RPL5, KANK1, IRF1, ADAD1, PLAT, IL22RA2, SOCS2, SDCCAG8,
SELPLG, MAPT, HLA-F, AANAT, ERCC1, APOA1, RFC4, XRCC2, EOMES, CYP24A1, MBD4, CDK7, IL36B, IRF9, EXO1, C9, GCA, RAD23B, BRINP1, IL38, GRIK1, RAD51C, SH2D2A, TAC1, CASP7,
IL1R1, ERCC4, DPP6, CD46, IL18BP, KIR2DS2, CCNH, COMT, CTNNA3, IL12RB1, VDR, EIF2B1, TNFRSF10A, TP53, RPA1, CHML, IL31, PNMT, NPAS1, IL10, MT-TK, RAD50, KIR2DS1, NOS1, CLEC16A,
PNKP, IL21, IL17RC, THADA, ICAM1, RIC3, DBP, TRIM15, FCGR3A, SYN3, ABCF2, NHEJ1, GSK3B, GIPR, EIF2B3, ZC3HAV1, MOK, IRF5, LIF, SLC1A3, NEFL, XAB2, CNR1, HLA-DRB1, LEP,
CASP10, PRF1, MT-ND1, NBN, OGG1, IFI16, GTF2B, TGFB1, CCL13, CCR5, IL24, IL12RB2, XRCC1, PPARA, PCNA, FCRL2, IL6, UNC13D, POU2AF1, PRKRA, DIPK1A, CCL3, IL36RN, KIR3DS1, MMP9,
TBC1D2, MLANA, XRCC5, HLA-C, FUT8, OSM, CD14, RPA2, IL11RA, MNAT1, PARP2, MMP2, SLC1A2, RAD21, PARP1, TH, P2RX7, MMP3, MGAT3, ERCC2, IL1RN, TMEM74B, ADAMTS14, CCL5, OR2H2,
IL17B, CD86, MICB, PSMD2, IFNL2, ERCC3, CYP2D6, IFNG, KIF5A, SH2B3, IL17A, NFKBIL1, MOG, ANKFN1, GBP1, CFB, SH3GL2, SPP1, TMEM39A, ZBTB46, TLR4, VAV2, NOTCH4, XPA, MBOAT2,
CCL1, NCF1, NOS3, MMS19, DCTN1, IL6ST, PDZRN4, NEIL2, C9orf72, CIITA, TDG, PAFAH1B1, NGFR, TNF, IL4R, NGF, MTNR1B, CCL8, MUS81, MYO9B, MROH2B, KIR3DL1, MUTYH, IL16, ACE,
PLAU, XRCC6, WRN, RGMA, CHST12, PTAFR, WDR64, IKZF1, IL17RA, DBH, NCF1B, STAT4, IRF8, GRIA2, LITAF, AGT, HLA-DRB5, CYP3A4, MPO, KIR2DS5, FGF1, HAMP, IFNL3, KMT5B, IDO1,
TRIM5, TRIB2, HSPD1, SERPINE1, IFNGR2, ALCAM, IFNL1, MT-CO2, ICOS, IFNGR1, CHRM3, SPART, IRF4, XRCC4, IL5RA, MTHFR, ASIC1, EEF1AKMT3, PRLR, BCL2L1, NR3C1, NDUFS7, NECTIN2, CARD11, PON1,
PMP22, CCL14, PRNP, CCL7, SUMF1, EIF2B5, PECAM1, CCR2, IL23A, TPH2, LINGO1, DUSP1, JAK1, NCF1C, NEFH, KIR2DL2, CLU, BCL2, KIR2DL1, MEFV, H6PD, IL7, FMN2, SLC25A27, NFKB1,
OSMR, CD24, NAT2, KIF21B, ABCB1, MANBA, IL20RA, POLE, TNFRSF10B, SYK, NQO1, CCL17, TNFRSF10D, IL21R, HSPA1A, CASP9, ATL1, HLA-G, PLEK, NRM, MAP2K5, VIP, TRAF3, RFC2, SMARCB1,
IL36A, HLA-B, IL11, LTA, RGS1, HFE, PTPRA, HLA-A, EBI3, CASP3, RGS7, REL, IL1A, SMUG1, DERL3, EIF2B2, CCR1, TRAV17, PSMB9, CCR6, ASIC2, PICALM, MAG, FH, CXCR5,
HMOX1, LILRA3, ZMIZ1, TGFB2, MICD, MC1R, IL2RA, BRCA1, PPARG, IL22, EN1, HAVCR1, SMARCD3, IL20, OPN1LW, IL36R, IL18RAP, TNFAIP3, GPC6, FCGR3B, PDE4B, TRAC, POLB, IL17F, SPAST,
NPAS3, HLA-DQA2, LIG4, IL13, MMP7, HLA-DMA, STAT2, PLAAT4, EME1, CTLA4, PLAUR, MST1R, TAC3, CYP7A1, ERBB3, STAT1, RAD51D, CBLB, MEIS1, NFKBIZ, EIF2B4, TAF2, DRD3, KMO, MIF,
PDCD1, CD80, UCP2, IL17RE, PRDM1, OLIG3, KIR2DL4, IL5, YTHDF3, SOD1, IL31RA, EVI5, CD226, VCAM1, NDUFS5, KIR2DL3, DDB2, TCF7, CCL11, TSHR, APEX1, VAPB, GTF2H5, LIG3, BAX,
ZIC1, STAT3, IL3, BCL10, CCL22, CD48, DCLRE1C, CHRM2, NOS2, HSPA1B, LST1, PNPT1, ANKRD55, CD6, ALS2, CTSS, HLA-J, CSMD1, IL12A, APOC1, KIR3DL3, CBS, TMED1, ZP4, FASLG,
TRAPPC9, SLC25A36, C5, PRKDC, TRAJ1, RFC1, HCG9, ADRB2, EBF1, GRIK3, IL25, MT-ND6, PADI4, MPHOSPH9, CCL2, TRAV40, GSTT1, IL18, FAS, IL19, ADCYAP1, TRIM40, IL9, MIR155, HSPB2,
CYP27B1, GTF2H1, IFNA17, IL36G, ABCG2, FEN1, TNFRSF14, RAD54L, BSCL2, L1CAM, SOCS3, GLO1, SOCS1, RNF39, IL37, CAST, SLC11A1, GTF2H4, HELZ, ABCA7, TYK2, CNTF, HLA-DQA1, CAV1, TRAV39,
IL2, HCG4P8, IL33R, CASP5, SHC1, SELE, ERCC6, GFI1, OPN3, TLR3, MSH5, KIR2DL5A, EPHA4, SELP, XRCC3, GC, KCNH7, NDUFS2, PON2, OR2H1, IL2RB, PXK, KIR2DP1, TLR1, GREM2,
MT-ND4, DHX58, IFNB1, MBP, PKN2, PRL, VWA7, NIPA1, BDNF, PTPN22, KIR3DL2, SPG7, ST6GAL1, LIFR, KLRB1, IFNLR1, HSPA1L, TNFRSF1A, IGH, IL15RA, DEXI, MTRR, IL26, POLD1, CXCL12,
GPC5, ECE2, ESR1, IL17RB, PTGER4, MGC45800, IL18R1, RPS6KB1, ERCC5, RYR2, TPH1, BTG1, PLCG1, KIR2DS3, HLA-DQB1, MGAT5, IFIH1, FCRL3, SERPINB2, TAC4, CD40, RIGI, SLC19A1, XPC, PCK1,
TNFSF14, CEP170, CXCR4, CD1E, ATM, OR12D3, CXCL10, IL4, SPARCL1, TYROBP, CXCL8, ITGA4, RETN, LAG3, RAD54B, ERAP1, CACNG4, CRYAB, GHSR, TOP2A, CD28, CYP2R1, NDUFA7, RAD23A, IL17C,
CHI3L1, OAS1, MPG, IL23R, A2M, C7, GSTM1, TNFSF10, RAD51, AFF3, CFLAR, POLG, NTHL1, BSN, IL15, SELL, NFKBIA, SLITRK6, JAG1, IL7R, IL1B, CD1A, NAT1

Gene set: Multiple Sclerosis
A demyelinating disease that involves damage to the fatty myelin sheaths around the axons of the brain and spinal cord resulting in demyelination and scarring. (Human Disease Ontology, DOID_2377)
